Compound: PD005020
Species: Homo sapiens
Database: Probes & Drugs

Targets (6):
- ALDH1A1 (aldehyde dehydrogenase 1 family member A1): biochemical pActivity 4.55
- GAA (alpha glucosidase): biochemical pActivity 4.4
- KDM4E (lysine demethylase 4E): biochemical pActivity 4.9
- CSNK2A1 (casein kinase 2 alpha 1): biochemical pActivity 7.11
- HTT (huntingtin): biochemical pActivity 4.6
- CSNK2B (casein kinase 2 beta): biochemical pActivity 7.11
